Disease: Prion Diseases
Species: Homo sapiens
Database: DisGeNET, all sources
UMLS: C0162534
Class: Disease or Syndrome

Score 0.3 or more (1):
PRNP

Score 0.1 to 0.3 (26):
CX3CR1, CX3CL1, SNCA, CLU, MARK4, ANK3, BST1, C4BPA, CHN2, PPP1R12B, PRDX2, ABCB6, ABCA7, TOMM40, CD2AP, MS4A4A, CARD14, CCDC62, RPS4XP2, SLC2A13, LINC02210, C9orf72, EPHA1-AS1, BLOC1S3, MS4A4E,
LINC02210-CRHR1

Score below 0.1, mostly text-mined (148):
- GH1 (growth hormone 1)
- MAPT (microtubule associated protein tau)
- APOE (apolipoprotein E)
- APP (amyloid beta precursor protein)
- CSF2 (colony stimulating factor 2)
- LAMC2 (laminin subunit gamma 2)
- PRKN (parkin RBR E3 ubiquitin protein ligase)
- SOD1 (superoxide dismutase 1)
- MUL1 (mitochondrial E3 ubiquitin protein ligase 1)
- HECTD2 (HECT domain E3 ubiquitin protein ligase 2)
- CBLL2 (Cbl proto-oncogene like 2)
- HSPA4 (heat shock protein family A (Hsp70) member 4)
- IGFALS (insulin like growth factor binding protein acid labile subunit)
- NEFL (neurofilament light chain)
- PDIK1L (PDLIM1 interacting kinase 1 like)
- LINC01672 (long independently transcribed non-coding RNA 1672)
- SERPINA3 (serpin family A member 3)
- ADAM10 (ADAM metallopeptidase domain 10)
- FXN (frataxin)
- GPI (glucose-6-phosphate isomerase)
- GSS (glutathione synthetase)
- IAPP (islet amyloid polypeptide)
- IL1B (interleukin 1 beta)
- IL6 (interleukin 6)
- TNF (tumor necrosis factor)
- MGRN1 (mahogunin ring finger 1)
- AHSP (alpha hemoglobin stabilizing protein)
- SPRN (shadow of prion protein)
- ABCA1 (ATP binding cassette subfamily A member 1)
- ACHE (acetylcholinesterase (Yt blood group))
- ACTB (actin beta)
- AKT1 (AKT serine/threonine kinase 1)
- APCS (amyloid P component, serum)
- AQP1 (aquaporin 1 (Colton blood group))
- AQP4 (aquaporin 4)
- CXCR5 (C-X-C motif chemokine receptor 5)
- BRCA2 (BRCA2 DNA repair associated)
- C5AR1 (complement C5a receptor 1)
- CASP1 (caspase 1)
- CD9 (CD9 molecule)
- CD14 (CD14 molecule)
- CD28 (CD28 molecule)
- CD40 (CD40 molecule)
- CD40LG (CD40 ligand)
- CD44 (CD44 molecule (IN blood group))
- CFL1 (cofilin 1)
- CHI3L1 (chitinase 3 like 1)
- CHN1 (chimerin 1)
- CHRM1 (cholinergic receptor muscarinic 1)
- PLK3 (polo like kinase 3)
- CR1 (complement C3b/C4b receptor 1 (Knops blood group))
- CR2 (complement C3d receptor 2)
- CRYAB (crystallin alpha B)
- CSF1R (colony stimulating factor 1 receptor)
- CTSD (cathepsin D)
- CYBB (cytochrome b-245 beta chain)
- DAB1 (DAB adaptor protein 1)
- DECR1 (2,4-dienoyl-CoA reductase 1)
- EGFR (epidermal growth factor receptor)
- ERBB2 (erb-b2 receptor tyrosine kinase 2)
- FANCD2 (FA complementation group D2)
- GFAP (glial fibrillary acidic protein)
- GLS (glutaminase)
- PDIA3 (protein disulfide isomerase family A member 3)
- GSN (gelsolin)
- CFH (complement factor H)
- HIF1A (hypoxia inducible factor 1 subunit alpha)
- HSPA5 (heat shock protein family A (Hsp70) member 5)
- HSPD1 (heat shock protein family D (Hsp60) member 1)
- IFN1@ (interferon, type 1, cluster)
- IFNAR1 (interferon alpha and beta receptor subunit 1)
- IL1A (interleukin 1 alpha)
- CXCL8 (C-X-C motif chemokine ligand 8)
- IRF3 (interferon regulatory factor 3)
- KARS1 (lysyl-tRNA synthetase 1)
- LAG3 (lymphocyte activating 3)
- LAMA3 (laminin subunit alpha 3)
- LGALS1 (galectin 1)
- MBP (myelin basic protein)
- MFGE8 (milk fat globule EGF and factor V/VIII domain containing)
- MKLN1 (muskelin 1)
- MTR (5-methyltetrahydrofolate-homocysteine methyltransferase)
- NFE2L2 (NFE2 like bZIP transcription factor 2)
- NFKB1 (nuclear factor kappa B subunit 1)
- NGF (nerve growth factor)
- OGG1 (8-oxoguanine DNA glycosylase)
- P4HB (prolyl 4-hydroxylase subunit beta)
- PDCD1 (programmed cell death 1)
- PDK1 (pyruvate dehydrogenase kinase 1)
- PIK3CA (phosphatidylinositol-4,5-bisphosphate 3-kinase catalytic subunit alpha)
- PIK3CB (phosphatidylinositol-4,5-bisphosphate 3-kinase catalytic subunit beta)
- PIK3CD (phosphatidylinositol-4,5-bisphosphate 3-kinase catalytic subunit delta)
- PIK3CG (phosphatidylinositol-4,5-bisphosphate 3-kinase catalytic subunit gamma)
- PIN1 (peptidylprolyl cis/trans isomerase, NIMA-interacting 1)
- PPIA (peptidylprolyl isomerase A)
- PRKAA1 (protein kinase AMP-activated catalytic subunit alpha 1)
- PRKAA2 (protein kinase AMP-activated catalytic subunit alpha 2)
- PRKAB1 (protein kinase AMP-activated non-catalytic subunit beta 1)
- RELN (reelin)
- PSEN1 (presenilin 1)
- PTGS2 (prostaglandin-endoperoxide synthase 2)
- PVALB (parvalbumin)
- RARB (retinoic acid receptor beta)
- RYR2 (ryanodine receptor 2)
- SLC1A3 (solute carrier family 1 member 3)
- SNCB (synuclein beta)
- SNCG (synuclein gamma)
- SOD2 (superoxide dismutase 2)
- SP1 (Sp1 transcription factor)
- HSPA13 (heat shock protein family A (Hsp70) member 13)
- ADAM17 (ADAM metallopeptidase domain 17)
- TGFB2 (transforming growth factor beta 2)
- TGFB3 (transforming growth factor beta 3)
- THY1 (Thy-1 cell surface antigen)
- TLR2 (toll like receptor 2)
- BAG6 (BAG cochaperone 6)
- CST7 (cystatin F)
- DNM1L (dynamin 1L)
- EDIL3 (EGF like and discoidin domains 3)
- RABEPK (Rab9 effector protein with kelch motifs)
- HPSE (heparanase)
- STIP1 (stress induced phosphoprotein 1)
- YWHAQ (tyrosine 3-monooxygenase/tryptophan 5-monooxygenase activation protein theta)
- STMN2 (stathmin 2)
- TPPP (tubulin polymerization promoting protein)
- MMRN1 (multimerin 1)
- SARM1 (sterile alpha and TIR motif containing 1)
- SIRT3 (sirtuin 3)
- CABIN1 (calcineurin binding protein 1)
- SMUG1 (single-strand-selective monofunctional uracil-DNA glycosylase 1)
- PRND (prion like protein doppel)
- SEC61A1 (SEC61 translocon subunit alpha 1)
- GDE1 (glycerophosphodiester phosphodiesterase 1)
- EGLN1 (egl-9 family hypoxia inducible factor 1)
- XAF1 (XIAP associated factor 1)
- FKBP10 (FKBP prolyl isomerase 10)
- MINDY4 (MINDY lysine 48 deubiquitinase 4)
- AKT1S1 (AKT1 substrate 1)
- NLRP3 (NLR family pyrin domain containing 3)
- SIRPA (signal regulatory protein alpha)
- CPNE8 (copine 8)
- LRFN5 (leucine rich repeat and fibronectin type III domain containing 5)
- CALHM1 (calcium homeostasis modulator 1)
- NEGR1 (neuronal growth regulator 1)
- PLCXD3 (phosphatidylinositol specific phospholipase C X domain containing 3)
- MIR21 (microRNA 21)
- MIR342 (microRNA 342)
- SNORD3A (small nucleolar RNA, C/D box 3A)
